# intracellular anatomical structure (GO:0005622)

Organism: Mus musculus
Source: miEAA, GO Annotations indirect mature

microRNAs (185):
mmu-miR-101a-3p mmu-miR-10a-5p mmu-miR-10b-5p mmu-miR-1187 mmu-miR-1190 mmu-miR-1191a mmu-miR-1192 mmu-miR-1195 mmu-miR-1199-5p mmu-miR-124-3p mmu-miR-125a-3p mmu-miR-125a-5p mmu-miR-125b-5p mmu-miR-1264-3p mmu-miR-129-5p mmu-miR-136-5p mmu-miR-139-5p mmu-miR-142a-5p mmu-miR-146a-5p mmu-miR-149-5p mmu-miR-15a-5p mmu-miR-15b-5p mmu-miR-16-5p mmu-miR-17-5p mmu-miR-181a-5p
mmu-miR-1896 mmu-miR-1897-5p mmu-miR-1904 mmu-miR-1907 mmu-miR-190a-5p mmu-miR-1912-3p mmu-miR-1952 mmu-miR-195a-5p mmu-miR-19a-3p mmu-miR-19b-3p mmu-miR-1a-3p mmu-miR-200b-3p mmu-miR-200c-3p mmu-miR-204-5p mmu-miR-208a-5p mmu-miR-210-3p mmu-miR-218-5p mmu-miR-223-3p mmu-miR-23a-3p mmu-miR-23b-3p mmu-miR-24-3p mmu-miR-26a-5p mmu-miR-27a-3p mmu-miR-28b mmu-miR-28c
mmu-miR-290a-5p mmu-miR-291a-3p mmu-miR-291a-5p mmu-miR-291b-5p mmu-miR-292a-5p mmu-miR-294-5p mmu-miR-295-5p mmu-miR-296-3p mmu-miR-297a-5p mmu-miR-297b-3p mmu-miR-297b-5p mmu-miR-297c-5p mmu-miR-298-5p mmu-miR-29a-3p mmu-miR-29b-3p mmu-miR-301b-3p mmu-miR-3057-5p mmu-miR-3059-5p mmu-miR-3062-5p mmu-miR-3064-5p mmu-miR-3065-5p mmu-miR-3074-1-3p mmu-miR-3074-5p mmu-miR-3082-5p mmu-miR-3085-3p
mmu-miR-3087-3p mmu-miR-3088-3p mmu-miR-3089-5p mmu-miR-3093-5p mmu-miR-3098-3p mmu-miR-30a-5p mmu-miR-30b-5p mmu-miR-30c-5p mmu-miR-30d-5p mmu-miR-30e-5p mmu-miR-3102-3p mmu-miR-3102-5p mmu-miR-3104-3p mmu-miR-3105-3p mmu-miR-3110-5p mmu-miR-3113-5p mmu-miR-322-5p mmu-miR-323-5p mmu-miR-324-3p mmu-miR-328-3p mmu-miR-329-3p mmu-miR-335-3p mmu-miR-338-3p mmu-miR-339-5p mmu-miR-340-5p
mmu-miR-343 mmu-miR-344d-3p mmu-miR-344e-3p mmu-miR-3470b mmu-miR-3473c mmu-miR-34a-5p mmu-miR-34b-5p mmu-miR-350-3p mmu-miR-351-5p mmu-miR-362-3p mmu-miR-362-5p mmu-miR-363-5p mmu-miR-369-3p mmu-miR-374b-5p mmu-miR-376a-3p mmu-miR-384-5p mmu-miR-3967 mmu-miR-410-3p mmu-miR-425-5p mmu-miR-429-3p mmu-miR-431-5p mmu-miR-433-3p mmu-miR-449a-5p mmu-miR-452-5p mmu-miR-466a-3p
mmu-miR-466a-5p mmu-miR-466b-3p mmu-miR-466c-3p mmu-miR-466d-3p mmu-miR-466d-5p mmu-miR-466e-3p mmu-miR-466e-5p mmu-miR-466i-3p mmu-miR-466i-5p mmu-miR-466k mmu-miR-466l-3p mmu-miR-466l-5p mmu-miR-466m-3p mmu-miR-466n-3p mmu-miR-466o-3p mmu-miR-466p-3p mmu-miR-466p-5p mmu-miR-466q mmu-miR-467a-5p mmu-miR-467f mmu-miR-467g mmu-miR-483-5p mmu-miR-490-3p mmu-miR-495-3p mmu-miR-497a-5p
mmu-miR-503-5p mmu-miR-5098 mmu-miR-5101 mmu-miR-511-3p mmu-miR-511-5p mmu-miR-5121 mmu-miR-5125 mmu-miR-5130 mmu-miR-5135 mmu-miR-532-5p mmu-miR-539-5p mmu-miR-541-5p mmu-miR-542-3p mmu-miR-546 mmu-miR-665-3p mmu-miR-669d-5p mmu-miR-669e-5p mmu-miR-669f-3p mmu-miR-669h-3p mmu-miR-669k-3p mmu-miR-669m-3p mmu-miR-677-5p mmu-miR-690 mmu-miR-691 mmu-miR-703
mmu-miR-706 mmu-miR-709 mmu-miR-758-3p mmu-miR-759 mmu-miR-7a-5p mmu-miR-7b-5p mmu-miR-804 mmu-miR-876-5p mmu-miR-883a-5p mmu-miR-9-5p
